Organism: Rattus norvegicus
Source: Gene Ontology annotations
Aspect: biological process
Evidence codes: IBA biological aspect of ancestor; IDA direct assay; IEA electronic annotation; ISO sequence orthology; ISS sequence or structural similarity

Genes annotated directly (10):
- Trpv5 (transient receptor potential cation channel, subfamily V, member 5): involved in, IDA PMID:19463684
- Slc8a1 (solute carrier family 8 member A1): involved in, IDA PMID:9486131; IEA; ISO
- Cacna1g (calcium voltage-gated channel subunit alpha1 G): involved in, IDA PMID:18760992; IBA
- Cacna1i (calcium voltage-gated channel subunit alpha1 I): involved in, IDA PMID:18760992; IBA
- Slc8a2 (solute carrier family 8 member A2): involved in, IDA PMID:9486131; IEA
- Cacnb3 (calcium voltage-gated channel auxiliary subunit beta 3): involved in, IDA PMID:25527503
- Cacna2d1 (calcium voltage-gated channel auxiliary subunit alpha2delta 1): involved in, IDA PMID:25527503
- Ryr2 (ryanodine receptor 2): involved in, IEA; ISO
- Cacna1c (calcium voltage-gated channel subunit alpha1 C): involved in, ISS
- Slc8a3 (solute carrier family 8 member A3): involved in, IDA PMID:9486131; IEA

GO term: calcium ion transport into cytosol
The directed movement of calcium ions (Ca2+) into the cytosol.
Identifier: GO:0060402
Parent terms: is a positive regulation of cytosolic calcium ion concentration; is a calcium ion transmembrane import into cytosol
